abnormal incidence of induced tumors
Mus musculus, Mouse Genome Informatics, Mammalian Phenotype annotations of single-gene genotypes

aberration from the normal frequency of tumor incidence induced by a carcinogen, mutagen or virus

Identifier: MP:0013151
Synonyms: abnormal incidence of induced tumours
Parent terms: is a abnormal tumor incidence
Child terms with annotated genes: increased incidence of induced tumors (152); decreased incidence of induced tumors (107)

Genes whose perturbation gives this phenotype (1):
- Itgb3bp (integrin beta 3 binding protein (beta3-endonexin)): Itgb3bp<tm1.1Tfw>/Itgb3bp<tm1.1Tfw> PMID:28795467

Further genes annotated to more specific terms (250):
a, Acot12, Adam28, Adamts18, Afp, Agtr2, Ahr, Ahrr, Akr1b8, Aldh2, Anp32b, Apc, Ar, Arl6ip5, Atg4c, B3gnt6, Bap1, Bcl2l14, Bin3, Blm, Brca1, Brca2, Bub1, Bub1b, Bub3,
Cab39l, Cacfd1, Camk2g, Cat, Cav1, Ccl2, Ccng1, Cd151, Cd226, Cd34, Cd96, Cda, Cdc25a, Cdiptos, Cdkn1a, Cdkn1b, Cdkn2a, Ceacam1, Cebpa, Cebpb, Cep57, Chd1l, Chek2, Chfr, Chordc1,
Clspn, Cop1, Cops6, Ct55, Cuedc2, Cul9, Cygb, Cyld, Cyp1a2, Cyp1b1, Cyp2c23, Cyp2e1, Dancr, Ddb2, Dek, Dmtf1, Dnai7, Dnajc27, Drc2, Dusp5, E2f1, Egr1, Eif2s2, Endov, Epha2,
Ephx1, Ercc2, Ercc6, Ercc8, Errfi1, Fam3d, Fgf22, Fhip2b, Fhit, Flcn, Folr1, Foxm1, Foxn1, Fpr2, Fxyd5, Fzr1, Gadd45a, Gast, Gata6os, Gpa33, Gt(ROSA)26Sor, H2-Ob, Habp4, Hcst, Hint1,
Hipk1, Hmgn1, Hpcal1, Hras, Ier3, Ifnar1, Ifnar2, Ighg2c, Il10, Il12a, Il12b, Il1r1, Il22, Il22ra2, Il23a, Il6, Il6ra, Ip6k2, Irf1, Itgb1, Kdm4c, Klf10, Klf14, Klk6, Krt10,
Lonp1, Lox, Loxl2, Lpar6, Lrig2, Ltf, Lypd3, Lyst, Mad2l1, Map3k6, Map3k8, Mapk8, Mapkapk2, Mgat3, Mif, Mir139, Mir203, Mir21a, Mir301, Mir34a, Mki67, Mmp11, Mmp19, Mpg, Msh2,
Mtdh, Mtf1, Muc4, Mxi1, Myd88, Naipc, Nbn, Ncapd2, Ncoa3, Neu3, Nfe2, Nfe2l2, Nit1, Nlrp12, Nlrp6, Otub2, Paqr3, Per2, Pgc, Pgr, Pik3ca, Pla2g4a, Plce1, Plcl1, Pms2,
Polg, Polh, Ppard, Pparg, Ppargc1a, Ppp2r1a, Ppp2r5a, Prdx1, Prf1, Prkch, Ptch1, Pten, Ptger1, Ptger2, Ptger4, Ptgs2, Ptp4a3, Ptprj, Ptprt, Pvr, Rae1, Rag1, Ralgapa2, Ralgds, Ranbp2,
Rassf1, Retnlb, Rhob, Ripk2, Rnf128, Rnf20, Samd9l, Serpinb9b, Sf1, Ski, Skil, Slc7a11, Spp1, Stag1, Stk11, Stk38, Strap, Terc, Tert, Tgfbi, Tgfbr2, Thbs2, Tiam1, Tlr4, Tnf,
Tnfaip8l3, Tnfsf10, Tnik, Trem1, Trex2, Trim27, Trp53, Trp53bp2, Trp53inp1, Trp73, Trpv1, Tsc1, Ttll3, Uaca, Uimc1, Usp24, Usp4, Vhl, Wif1, Wwox, Xpa, Xpc, Yap1, Zfp280c, Zfp746
